POLE2 (Homo sapiens): relations recorded in MSigDB transcription factor motif sets

POLE2 has its expression controlled by E2F1; E2F4; PRRX2; RB1; SP1; STAT5A; STAT6; TFDP1; TFDP2.